# PD229397

Organism: Homo sapiens
Source: Probes & Drugs

Targets (6):
- AMPC: biochemical pActivity 5.55
- LMNA (lamin A/C): biochemical pActivity 4.5
- MAPT (microtubule associated protein tau): biochemical pActivity 4.85
- NPSR1 (neuropeptide S receptor 1): biochemical pActivity 4.9
- SMN1 (survival of motor neuron 1, telomeric): biochemical pActivity 8.49
- TDP1 (tyrosyl-DNA phosphodiesterase 1): biochemical pActivity 4.4
